Organism: Homo sapiens
Source: Enrichr library Epigenomics Roadmap HM ChIP-seq
Set type: genes marked by a histone modification in a cell type, from ChIP-seq
Resource: http://www.roadmapepigenomics.org/

Genes (849):
ELOVL4, MAL2, ANKK1, COL28A1, OR10A5, TP73, UGT1A7, FAP, TMEM163, ILDR1, IL23R, B3GAT1, SSTR2, PITX3, PTPRB, SEC14L4, KLHL13, PAX1, LOXL2, ART1, CD302, DOK5, DLL4, COL16A1, LHCGR,
FKBP9, CHMP4C, BMPR1B, UGT1A8, DDN, DYNC1I1, DLX4, MYOF, MFSD2B, CAV2, PLEKHG6, COL5A2, CRTAM, KLF4, ZNF679, CALB1, RTN1, LRFN5, PIP, TAS2R40, SYNPR, LRRTM3, CA14, ZBTB8B, ZNF722,
SULF2, FRMD4B, TET1, CAMSAP3, KLHL23, S100A7, FGF10, ROBO2, RORB, CHST3, CPA3, SESTD1, FMO2, DENND5B, FBXL7, HES2, EMILIN2, BMP2, RTN4RL1, SHISA3, NCS1, FAM181B, VGLL3, ROR2, TFPI2,
KLHL35, ADORA2B, OR52E6, STK32A, TMEM51, LYPD6B, NMBR, POPDC3, PDPN, PAPOLB, NIPAL4, GPHB5, CGNL1, OR10A6, OSBPL6, NLGN1, SULT4A1, SEMA3F, IQGAP3, TIMP2, BAMBI, CYP26C1, SH3PXD2A, PCDHGC4, ZBED3,
SKAP2, PTPRU, BPI, RPP25, LRRN4, FOXA3, VAX2, DBX2, PTPRD, KHDRBS3, GPR37, MCTP1, CPNE4, LRP3, MS4A13, FSHB, TMEFF2, ABHD12B, SLC47A2, APCDD1, ACHE, ACTBL2, KRTAP5-7, SPRR2E, AASS,
CFTR, DKK1, FZD4, SOX4, PITPNM3, CHRM4, VEPH1, SPRR2D, GYS2, TTLL7, GXYLT2, RAB11FIP4, OPRD1, ADRB1, IL12RB2, PRKCG, UBE2QL1, PTX3, B4GALNT2, SORCS2, S100A7A, ASAP2, ADAMTS12, PTPN21, IRF8,
FAM163A, GFPT2, PXDC1, SLFN14, AKNAD1, FBLIM1, DSP, WDFY3, A4GALT, RASL10A, RASL12, GOLM1, FOS, LY6H, PPARG, CLGN, UGT3A2, ARL5C, GRIN3B, PCDHA3, BHLHE23, SHISA8, CR1L, LGI2, STXBP1,
FLRT2, ZC3H12C, RIC3, ATP1A2, CYP2S1, EVC2, ALPL, TRPM6, DGKG, SST, SLAMF9, EDN3, SPRY2, COBLL1, LRRN1, IGSF10, TNFRSF10C, COL18A1, PAQR5, DNAH11, PCOLCE2, OPALIN, KLHL14, FREM3, L3MBTL1,
SLC15A1, RGS4, ALDH2, SMTNL2, PATE1, RRAD, NOXO1, GNG4, COMP, COXFA4L2, NOVA2, PRSS35, ZNF735, TMEM196, ANK2, AQP5, IL17RB, FAM114A1, PDZRN4, SLN, PACSIN3, MIXL1, GUCY1A2, FGF5, CYP11A1,
CLMN, KCNAB1, STXBP5L, CLDN7, AGBL4, TMEM158, OR52E8, KCTD14, CNTN2, TMEM176B, VSTM2L, MIR503, LRRC32, KSR2, SLC35D3, OPN5, C1QL3, OR52K1, COL9A3, CASKIN1, TMPRSS12, MIR574, TMCO5A, OR7G3, PRLHR,
MICOS10-NBL1, NXPH3, BARHL1, ATP2C2, BHMT2, FA2H, GABRA2, GALNT9, SHE, SYCP2L, PODN, NID1, KRTAP5-10, UCHL1, NPTX1, SLC14A2, SRGAP1, MEST, CCL18, DYSF, NAV2, OR8B12, CPB2, EGFEM1P, RHBG,
SLC10A6, CHRNB2, RBMS1, CCL3L3, OTOL1, TNFRSF10D, LAMA4, MIR424, SLC16A14, ITGBL1, EPN3, MYO5C, EBI3, MSANTD3-TMEFF1, SNX31, ELAVL2, TNFRSF10B, MS4A2, NPFFR1, CREB3L1, B3GALT1, MPP2, TTLL9, TRH, TLL2,
ADAMTS1, ARHGAP8, GPRC5A, EFNA1, HR, SCARA5, KCNS1, LRRC2, CCKBR, RDH13, ELN, NELL1, ESYT3, SCN8A, PHOX2A, TMCC2, TRPC1, ADAMTS19, PPP1R1B, CTNNA3, TAL1, CD109, THSD4, SEZ6L2, TCP11,
CER1, CCL3, RHBDF1, ARHGEF12, NCAM1, PCDHB6, ASXL3, CBX2, HRH3, SERP2, G0S2, QRFPR, EPHB2, IL20, NXPH1, KLK13, NPHS2, NKD2, KCNJ2, DOC2A, DMP1, SRD5A2, SFTPC, PCDHAC2, SLC47A1,
TIMP3, OR2D2, OR6C6, FILIP1, SOX14, HES7, FERMT1, NCCRP1, GNA14, CCDC149, PLD5, LPAR3, RADIL, WNT11, TTLL6, SCRT2, LIPG, GAB1, FNDC1, ARK2C, SDC3, CCDC169, ZNF629, MS4A15, HOXC11,
ZDHHC1, RANBP17, CACNA1G, SLC25A48, SH3BP4, STAC, PKP1, NPPB, DIRAS1, TMEM114, ZNF608, MEGF11, GFRA2, CYP26B1, MYO1B, LRRN2, SNCA, DKKL1, UGT1A9, SCARF2, CD300LG, NDST3, BSX, CDH17, CPNE5,
LATS2, CD70, C1QTNF4, NKAIN4, OSMR, DUSP4, SV2C, PCDHB3, MS4A1, GJB6, JAM3, COL11A1, FMNL2, GRHL3, RXFP2, LRFN2, OR52K2, TBC1D8B, ZNF358, TMEM74, LTBR, COL23A1, GRB7, FOXE1, GRIK2,
ZNF506, LGMN, VWA3B, ADAM11, TMCC3, RNF180, HMCN1, TFAP2C, PLK5, NODAL, TMEM176A, SPRR2B, PBX1, IL17RD, SOHLH2, ZDHHC22, EML6, IGSF9, MMP28, GLIS3, VWA5B2, SALL2, TFEC, TEX19, MIR193B,
RTBDN, BOK, YBX2, BEAN1, RYR3, SPATS1, GPC5, PCP4L1, CLMP, GHSR, RASGEF1C, SRRM4, GDF7, OR10A2, PCDH17, SELE, TMEM74B, NKAIN2, IL6, LRRC10B, CCDC39, GREB1L, ABCC3, OPCML, CA12,
AMPH, CLEC11A, KIAA1614, SPEG, PCDHA6, OSBPL1A, HCN2, ASCL1, CHRNA4, CR1, THSD7A, CKM, FHAD1, GFRA4, NSUN7, CAP2, BCL11A, CGA, MYH11, HAP1, LILRA4, CDCA7L, HES1, JPH4, LYPD6,
ESRRG, CCDC169-SOHLH2, CSPG5, STK32B, NMNAT3, CPLX1, KLK4, LHX8, UNC5A, DMGDH, GREB1, SHANK3, ZNF486, SPIRE2, HAS3, MME, ZNF366, CALB2, TRIM71, COL6A5, SGK1, EPO, FGF20, NTN3, GAL,
LRRK1, EPHA6, IGFBPL1, AIF1L, TSPAN13, PTPN3, TPPP3, SLITRK3, NFASC, GPR156, PLOD2, CGREF1, FMO6P, SNCAIP, RAG1, TMEM151A, MYZAP, CCBE1, VSTM5, FBN2, ST8SIA2, CTTNBP2NL, DCHS2, SYMPK, HES3,
PON3, RIPK2, LYPD5, SYT6, GSX2, LPO, ABO, HCRTR1, PANX2, VWA1, KCNK12, OR10T2, SACS, ZEB2, ADAMTS7, LAD1, EDARADD, DPYSL3, MTUS1, TSPEAR, MMP13, SLC44A3, TRPC4, KCNMB4, HSPB2,
SRI, DEPDC1, GALNT12, NBL1, FIGLA, AEBP1, FLT1, SP8, NKX2-8, NAV1, DLL3, HECW1, IGFBP5, S100A7P3, TMEM200C, TSPAN33, RIMKLA, WNK2, VASH2, CALCR, SPECC1, SOX9, GALNT3, TEX15, DPF3,
SACK1F, TAS2R39, ADAMTS8, MEIS2, ZNF880, MAT1A, PNMT, PLXDC2, PTGR1, OR10H3, ANTXR1, SLC4A3, SCN9A, FBXO17, CUX2, BSPRY, IGF2BP1, CLVS1, OR10H4, MAK, IGDCC3, KCNH2, CIDEA, TMEM145, UCP1,
RAI14, PARVA, RASGRF1, NMNAT2, CTTNBP2, FBLN2, NPPC, LILRA2, RTKN, PRR16, RBP7, LHX1, OR5B3, PCDHA8, CHDH, EDIL3, SIX1, ANGPTL2, DAPL1, SLIT1, SPRR2G, CLDN11, PAPPA, KRTAP5-5, LILRA1,
STMN4, POLR2F, PTMS, MACF1, TGFB2, MT1X, OR2F2, PKP2, PPP1R42, TAAR2, UGT3A1, CTHRC1, APLN, ZFYVE9, BSND, ACSM4, GPR6, SLC17A8, CNPY1, ZNF804A, IL13RA1, BSN, SH3RF1, DRD2, KCNK1,
KCNJ8, B3GAT2, CYBRD1, NECAB1, MC5R, GMNC, ANPEP, COL12A1, GCOM1, LILRA3, DUSP15, OR6C2, MYO1E, NHSL3, LILRB1, MAPK4, KLRD1, PEX5L, MT2A, KCNB2, GRIA4, SLC44A5, GRM3, SPSB4, CACNA1B,
LRRC49, PDE3A, NPAS1, RIPPLY2, MPPED2, ABCA8, EPHB4, DLG5, VSTM2A, TMEM235, CLEC6A, HAS2, TMEM144, ELAVL3, GRIN2D, GPR27, CHST6, CCR10, HOTAIRM1, ANXA13, APBA1, SLC1A3, CLRN1, MTMR7, SCARA3,
SIAH3, FADS6, NFE2, KLRG2, EPHA7, CNTFR, SNTG2, GRIN3A, ZYG11A, CCL3L1, NDNF, KRT10, P2RY6, RUSC2, CNRIP1, SH3BGRL2, LMO1, ACAN, GJA4, SPRR2A, FZD6, CAPSL, PATE4, SPZ1, EGR2,
DCBLD2, MALL, NEUROG2, PRELP, SEC14L3, PCGF2, PPP1R1A, SH3RF3, DACT1, GMPR, ADAP2, CMTM2, TMC5, SLC38A4, TPD52L1, SERTM1, LILRA6, GEM, BDKRB2, CHRD, DSC3, KRTAP5-2, DTNA, GPM6B, GHR,
HAPLN4, LILRB2, SPRR2F, NPAS2, CA3, RFX2, SYDE1, FNDC5, CADPS2, NAALAD2, OR4K1, SYT10, SLC22A17, GCAT, CHRNA2, PLAU, HEPACAM, UGT1A10, LGR6, PTPRZ1, KIAA1755, TNFRSF11B, SPTSSB, PTH2R, DPPA4,
BAZ2B, POLR2M, MPP3, SLC22A3, JDP2, KCNE3, GDAP1L1, TNFRSF10A, DNTT, CHN1, PDLIM1, SLC1A2, LILRB5, AMOTL2, RAB3IL1, THBS2, MDFI, KCNB1, PDLIM3, OR52D1, SVEP1, PRKD1, MAP7D2, CNN1, MSC,
PRDM14, NEUROG3, NEDD4L, CCDC63, LAMA5, KBTBD11, SNX22, MAPK8IP2, HOXA1, OR52N5, CPN1, FAM124A, OTOR, PLAC9, KIRREL3, KLC3, CNTNAP1, NOTUM, CHST5, GLIPR1L1, OR8A1, KCNS3, TMEFF1, BHLHE22

Gene set: H3K27me3 CD4+ CD25- CD45RO+ Memory Primary Cells
